Disease: diphthamide deficiency syndrome 1
Species: Rattus norvegicus
Database: Rat Genome Database disease ontology annotations
Description: A diphthamide deficiency syndrome that has material basis in homozygous or compound heterozygous mutation in the DPH1 gene on chromosome 17p13.3.
Identifier: DOID:0070477
Synonyms: DEDSSH1; developmental delay with short stature, dysmorphic facial features, and sparse hair 1; developmental delay with short stature, dysmorphic features, and sparse hair; DPH1-RELATED CONDITION; DPH1 syndrome; Loucks-Innes syndrome
Parent terms: is a diphthamide deficiency syndrome; is a syndrome; is a Growth Disorders; is a Psychomotor Disorders; is a Craniofacial Abnormalities
Evidence codes: ISO sequence orthology; ISS sequence or structural similarity

Genes annotated directly (1):
- Dph1 (diphthamide biosynthesis 1): ISO from OMIM; ISO from ClinVar PMID:14744934; ISS from MouseDO
